# thymus primordium (part 3 of 4)

Organism: Mus musculus
Source: Alliance of Genome Resources curated wild-type expression
Aspect: anatomical structure

Genes expressed here, continued:
- Pin1 (peptidyl-prolyl cis/trans isomerase, NIMA-interacting 1): (TS23, RNA in situ) PMID:21267068
- Tgtp2: (TS22, RNA in situ) PMID:14681479
- Agps (alkylglycerone phosphate synthase): (TS23, RNA in situ) PMID:21267068; (TS22, RNA in situ) PMID:14681479
- Fxyd3: (TS23, RNA in situ) PMID:21267068
- Kif5b: (TS22, RNA in situ) PMID:14681479
- Dsg2: (TS23, RNA in situ) PMID:21267068
- Ctnna1: (TS22, RNA in situ) PMID:14681479
- Mknk1: (TS23, RNA in situ) PMID:21267068; (TS22, RNA in situ) PMID:14681479
- Rcan1: (TS22, RNA in situ) PMID:14681479
- Meox2: (TS23, immunohistochemistry) PMID:9118475; (TS23, RNA in situ) PMID:20932939
- 1700025G04Rik: (TS23, RNA in situ) PMID:21267068
- Atp5mg: (TS22, RNA in situ) PMID:14681479
- Plcb1: (TS22, RNA in situ) PMID:14681479
- Ebf1: (TS22, RNA in situ) PMID:14681479
- Gjb2: (TS22, RNA in situ) PMID:14681479
- Chd7: (TS22, RNA in situ) PMID:30277262
- Pgrmc1: (TS22, RNA in situ) PMID:14681479
- Ckap5: (TS23, RNA in situ) PMID:21267068
- Fkbp3: (TS22, RNA in situ) PMID:14681479
- Imp4: (TS23, RNA in situ) PMID:21267068
- Zbtb16: (TS23, RNA in situ) PMID:21267068; (TS21, RNA in situ) PMID:7623123; 1 more
- Galnt12: (TS23, RNA in situ) PMID:21267068; (TS22, RNA in situ) PMID:14681479
- Selplg: (TS23, RNA in situ) PMID:21267068
- Zmiz2: (TS23, RNA in situ) PMID:21267068
- Il13: (TS23, RT-PCR) PMID:9619371
- Zfp788: (TS22, RNA in situ) PMID:14681479
- Dtx1: (TS22, RNA in situ) PMID:17953485; (TS22, RNA in situ) PMID:14681479; 1 more
- Cacybp: (TS23, RNA in situ) PMID:21267068
- Rasal3: (TS23, RNA in situ) PMID:21267068
- Aimp1: (TS21, RNA in situ) PMID:9770485; (TS23, RNA in situ) PMID:9770485
- Psph: (TS23, RNA in situ) PMID:21267068
- Six2: (TS22, RNA in situ) PMID:14681479; (TS23, RNA in situ) PMID:20932939; 1 more
- Nanog: (TS23, RNA in situ) PMID:20932939
- Mrpl17: (TS23, RNA in situ) PMID:21267068
- Crip1: (TS23, RNA in situ) PMID:21267068
- Psmd1: (TS23, RNA in situ) PMID:21267068
- Mtx1: (TS23, RNA in situ) PMID:21267068
- Mars1: (TS22, RNA in situ) PMID:14681479
- Bcap29: (TS23, RNA in situ) PMID:21267068
- Rras2: (TS23, RNA in situ) PMID:21267068
- Psme3ip1: (TS23, RNA in situ) PMID:21267068
- Mthfd2: (TS22, RNA in situ) PMID:14681479
- Ippk: (TS22, RNA in situ) PMID:14681479
- Trmt2a (TRM2 tRNA methyltransferase 2A): (TS23, RNA in situ) PMID:21267068
- Ndufs7: (TS22, RNA in situ) PMID:14681479
- Tcf7l2 (transcription factor 7 like 2, T cell specific, HMG box): (TS22, RNA in situ) PMID:17953485; (TS22, RNA in situ) PMID:14681479; 1 more
- Mapk3: (TS22, RNA in situ) PMID:14681479
- B3galnt1: (TS22, RNA in situ) PMID:14681479
- Mir205hg: (TS20, RNA in situ) PMID:30982661; (TS23, RNA in situ) PMID:30982661; 1 more
- Pigs: (TS22, RNA in situ) PMID:14681479
- Stk26: (TS22, RNA in situ) PMID:14681479
- Gpc6: (TS21, RNA in situ) PMID:10480909
- Cdk11b: (TS22, RNA in situ) PMID:14681479
- Mpzl2: (TS23, RNA in situ) PMID:17362876; (TS21, RT-PCR) PMID:9585423; 4 more
- Mif: (TS22, RNA in situ) PMID:14681479
- Phpt1: (TS22, RNA in situ) PMID:14681479
- Arid1b: (TS22, RNA in situ) PMID:14681479
- Gclm: (TS22, RNA in situ) PMID:11933164
- Nme2: (TS23, RNA in situ) PMID:16082520; (TS22, RNA in situ) PMID:14681479
- Tle1: (TS22, RNA in situ) PMID:14681479
- Cant1: (TS22, RNA in situ) PMID:14681479
- Mybl2 (Myb proto-oncogene like 2): (TS23, RNA in situ) PMID:21267068
- Rrm1: (TS22, RNA in situ) PMID:14681479; (TS23, RNA in situ) PMID:21267068
- Eed: (TS23, RNA in situ) PMID:21267068
- Synpr: (TS23, RNA in situ) PMID:21267068
- Tacc3: (TS21, RNA in situ) PMID:11025203
- Pole4: (TS22, RNA in situ) PMID:14681479
- Coro1b: (TS23, immunohistochemistry) PMID:23562652
- Itgb4: (TS23, RT-PCR) PMID:7621877; (TS21, RT-PCR) PMID:7621877; 1 more
- Rpe: (TS22, RNA in situ) PMID:14681479
- Psmd12: (TS23, RNA in situ) PMID:21267068
- Mthfd1: (TS22, RNA in situ) PMID:14681479; (TS23, RNA in situ) PMID:21267068
- Ccl19: (TS21, RT-PCR) PMID:19923453; (TS23, RT-PCR) PMID:19923453
- Il1a: (TS23, RT-PCR) PMID:9344502; (TS22, RT-PCR) PMID:9344502
- Cxcl12: (TS21, immunohistochemistry) PMID:27060907; (TS22, RNA in situ) PMID:14681479
- Erap1: (TS23, RNA in situ) PMID:21267068
- Adam28: (TS23, RNA in situ) PMID:21267068
- Ptbp2: (TS22, RNA in situ) PMID:14681479
- Nkx2-4: (TS22, RNA in situ) PMID:14681479
- Mrps27: (TS23, RNA in situ) PMID:21267068
- Ube3b: (TS22, RNA in situ) PMID:14681479
- Qdpr: (TS22, RNA in situ) PMID:14681479
- Rad51: (TS23, RNA in situ) PMID:21267068
- Macroh2a1: (TS22, RNA in situ) PMID:14681479
- Ccnd2: (TS22, RNA in situ) PMID:14681479
- Tmpo: (TS22, RNA in situ) PMID:14681479
- Crlf3 (cytokine receptor-like factor 3): (TS23, RNA in situ) PMID:21267068
- Ndn: (TS22, RNA in situ) PMID:14681479
- Acsl3: (TS22, RNA in situ) PMID:14681479
- Zfp354c (zinc finger protein 354C): (TS23, northern) PMID:12070276
- Gfi1: (TS23, RNA in situ) PMID:12441305
- Oasl2: (TS23, RNA in situ) PMID:21267068
- Rorc: (TS23, RNA in situ) PMID:20932939
- Ocln: (TS22, RNA in situ) PMID:14681479
- Rcc1: (TS23, RNA in situ) PMID:21267068
- Ctps1: (TS22, RNA in situ) PMID:14681479
- Hmgb1: (TS23, RNA in situ) PMID:20932939
- Ndufab1: (TS23, RNA in situ) PMID:21267068; (TS22, RNA in situ) PMID:14681479
- Sephs2: (TS22, RNA in situ) PMID:14681479; (TS23, RNA in situ) PMID:21267068
- Atm (ataxia telangiectasia mutated): (TS22, RNA in situ) PMID:14681479
- Prlr: (TS23, RT-PCR) PMID:8766947
- Plpp1: (TS22, RNA in situ) PMID:14681479
- Hnf4a: (TS22, RNA in situ) PMID:14681479
- Iars2: (TS22, RNA in situ) PMID:14681479
- Dact2: (TS23, RNA in situ) PMID:21267068; (TS22, RNA in situ) PMID:16881060
- Tubb4a: (TS22, RNA in situ) PMID:14681479
- Sp110: (TS22, RNA in situ) PMID:25391964; (TS23, RNA in situ) PMID:21267068
- Fgf11: (TS22, RNA in situ) PMID:14681479
- Dusp22 (dual specificity phosphatase 22): (TS22, RNA in situ) PMID:14681479
- Cds1: (TS23, RNA in situ) PMID:21267068; (TS20, RNA in situ) PMID:9889000; 1 more
- Serpina3c: (TS23, RNA in situ) PMID:21267068
- Rnf4: (TS23, RNA in situ) PMID:20696907
- Large2: (TS23, RNA in situ) PMID:21267068
- Ube2k: (TS22, RNA in situ) PMID:14681479
- Plcl2: (TS22, RNA in situ) PMID:14681479
- Sprr2b: (TS23, RNA in situ) PMID:21267068
- Ccl21a: (TS21, RT-PCR) PMID:19923453; (TS23, RT-PCR) PMID:19923453; 1 more
- Myc: (TS23, RNA in situ) PMID:21267068; (TS22, RNA in situ) PMID:2911736
- Rab11fip4: (TS23, RNA in situ) PMID:21267068
- Fbp1: (TS22, RNA in situ) PMID:14681479; (TS23, RNA in situ) PMID:21267068
- Dusp10: (TS22, RNA in situ) PMID:14681479
- Alg10: (TS22, RNA in situ) PMID:14681479
- Capza2 (capping actin protein of muscle Z-line subunit alpha 2): (TS23, RNA in situ) PMID:21267068
- Sdhc: (TS22, RNA in situ) PMID:14681479
- Pdha1: (TS22, RNA in situ) PMID:14681479
- Septin7: (TS22, RNA in situ) PMID:14681479
- Ace2: (TS23, RNA in situ) PMID:21267068
- Mgat4a: (TS22, RNA in situ) PMID:14681479
- Chrna4: (TS21, RT-PCR) PMID:12225896; (TS20, RT-PCR) PMID:12225896; 2 more
- Uqcrc1: (TS22, RNA in situ) PMID:14681479
- Rdh10: (TS22, RNA in situ) PMID:14681479; (TS22, RNA in situ) PMID:17849458
- Pdk3: (TS22, RNA in situ) PMID:14681479
- Gsc: (TS20, RNA in situ) PMID:8101169
- Aacs: (TS22, RNA in situ) PMID:14681479; (TS23, RNA in situ) PMID:21267068
- Icmt: (TS22, RNA in situ) PMID:14681479
- Krt5: (TS20, immunohistochemistry) PMID:19135046; (TS20, immunohistochemistry) PMID:19918778; 3 more
- Atp5f1b: (TS22, RNA in situ) PMID:14681479
- Galk1 (galactokinase 1): (TS22, RNA in situ) PMID:14681479; (TS23, RNA in situ) PMID:10915771
- Ezh2 (enhancer of zeste 2 polycomb repressive complex 2 subunit): (TS23, RNA in situ) PMID:15520282
- Aldh7a1: (TS22, RNA in situ) PMID:14681479
- Bex1: (TS21, RNA in situ) PMID:33100228
- Elk3: (TS22, RNA in situ) PMID:14681479; (TS22, RNA in situ) PMID:11287193; 1 more
- Cox7b: (TS22, RNA in situ) PMID:14681479
- Trappc14: (TS23, RNA in situ) PMID:21267068
- Abtb3: (TS23, RNA in situ) PMID:21267068
- Abcd2: (TS22, RNA in situ) PMID:14681479
- Ppat (phosphoribosyl pyrophosphate amidotransferase): (TS22, RNA in situ) PMID:14681479; (TS23, RNA in situ) PMID:21267068
- Usp16: (TS22, RNA in situ) PMID:14681479
- Ucp2: (TS22, RNA in situ) PMID:14681479
- Ncoa3: (TS23, RNA in situ) PMID:11087842; (TS23, RNA in situ) PMID:20932939
- Pno1: (TS23, RNA in situ) PMID:21267068
- Hes6: (TS22, RNA in situ) PMID:10906477; (TS22, RNA in situ) PMID:14681479; 5 more
- Il6: (TS21, immunohistochemistry) PMID:8911153; (TS22, immunohistochemistry) PMID:8911153; 4 more
- Ptch1: (TS22, RT-PCR) PMID:10981962
- Suv39h2: (TS22, RNA in situ) PMID:14681479
- Pax6: (TS22, RNA in situ) PMID:17953485
- Rcsd1: (TS23, RNA in situ) PMID:21267068
- Rassf6: (TS23, RNA in situ) PMID:21267068
- Gbp7: (TS23, RNA in situ) PMID:21267068
- Ccl21b: (TS21, RT-PCR) PMID:19923453; (TS23, RT-PCR) PMID:19923453
- Il17rb: (TS23, RNA in situ) PMID:21267068
- Pura: (TS22, RNA in situ) PMID:14681479
- Strap: (TS23, RNA in situ) PMID:21267068
- Srgn: (TS23, RNA in situ) PMID:21267068
- Ahctf1: (TS22, RNA in situ) PMID:11952839
- Ahr: (TS21, RNA in situ) PMID:9545558
- Lsm5: (TS23, RNA in situ) PMID:21267068
- Fgf3: (TS22, RNA in situ) PMID:16123981; (TS22, RNA in situ) PMID:14681479
- Csl: (TS22, RNA in situ) PMID:14681479; (TS22, RNA in situ) PMID:17626619
- Cbx5: (TS22, RNA in situ) PMID:14681479
- Tox: (TS23, RNA in situ) PMID:21267068; (TS23, RNA in situ) PMID:20932939
- Nme6: (TS22, RNA in situ) PMID:14681479
- Fastkd2: (TS23, RNA in situ) PMID:21267068
- Psma1: (TS23, RNA in situ) PMID:21267068
- Cops2: (TS22, RNA in situ) PMID:14681479
- Sem1: (TS22, RNA in situ) PMID:14681479
- Dpyd: (TS23, RNA in situ) PMID:21267068; (TS22, RNA in situ) PMID:14681479
- Dcn: (TS23, RT-PCR) PMID:11820791; (TS22, RNA in situ) PMID:14681479
- Spock1: (TS23, RNA in situ) PMID:21267068
- Abr: (TS23, RNA in situ) PMID:21267068
- Asf1a: (TS23, RNA in situ) PMID:21267068
- Itgb1: (TS23, RT-PCR) PMID:7621877; (TS21, RT-PCR) PMID:7621877; 1 more
- Akr1c6: (TS22, RNA in situ) PMID:14681479; (TS23, RNA in situ) PMID:21267068
- Mastl: (TS23, RNA in situ) PMID:21267068
- Lancl1: (TS23, RNA in situ) PMID:21267068; (TS22, RNA in situ) PMID:14681479
- Stk11 (serine/threonine kinase 11): (TS23, RNA in situ) PMID:10381580
- Ppm1l: (TS23, RNA in situ) PMID:21267068
- Ndufs2: (TS22, RNA in situ) PMID:14681479
- Phlda3: (TS22, northern) PMID:10594239
- Spag5: (TS22, RNA in situ) PMID:14681479
- Me2: (TS22, RNA in situ) PMID:14681479; (TS23, RNA in situ) PMID:21267068
- Tenm3: (TS22, RNA in situ) PMID:14681479
- Cd37: (TS23, RNA in situ) PMID:21267068
- Cd3d: (TS23, RNA in situ) PMID:21267068
- Polr3e: (TS22, RNA in situ) PMID:14681479
- Kifc5b: (TS22, RNA in situ) PMID:14681479
- Serpinb1a: (TS20, RT-PCR) PMID:11500834; (TS20, RNA in situ) PMID:11500834
- Tspan13: (TS23, RNA in situ) PMID:21267068
- Yars1: (TS22, RNA in situ) PMID:14681479
- Jup: (TS23, RNA in situ) PMID:21267068
- Gys1: (TS22, RNA in situ) PMID:14681479
- Wdhd1: (TS23, RNA in situ) PMID:21267068
- S100a14: (TS23, RNA in situ) PMID:21267068
- Nr5a2: (TS23, RNA in situ) PMID:20932939
- Dmrta2: (TS22, RNA in situ) PMID:14681479
- Kremen1 (kringle containing transmembrane protein 1): (TS22, RNA in situ) PMID:14681479; (TS23, RNA in situ) PMID:21267068
- Scrn2 (secernin 2): (TS23, RNA in situ) PMID:21267068
- Plekha2: (TS23, RNA in situ) PMID:21267068
- Mrpl23: (TS23, RNA in situ) PMID:21267068; (TS22, RNA in situ) PMID:9344651; 1 more
- Tal1: (TS23, immunohistochemistry) PMID:8118024
- Pde1a: (TS22, RNA in situ) PMID:14681479
- Gucy1b1: (TS22, RNA in situ) PMID:14681479; (TS23, RNA in situ) PMID:21267068
- Hars1: (TS22, RNA in situ) PMID:14681479
- Perp: (TS23, RNA in situ) PMID:21267068
- Nefm: (TS23, RNA in situ) PMID:21267068
- Rarg: (TS23, RNA in situ) PMID:20932939
- Ppil1: (TS23, RNA in situ) PMID:21267068
- Mrps30: (TS23, RNA in situ) PMID:21267068
- Slc22a17: (TS22, RNA in situ) PMID:14681479
- Pigq: (TS22, RNA in situ) PMID:14681479
- Cnot9: (TS23, RNA in situ) PMID:21267068
- Rpl38: (TS23, RNA in situ) PMID:21267068
- Csnk2b: (TS23, RNA in situ) PMID:21267068; (TS23, RNA in situ) PMID:8184654; 1 more
- Npepps: (TS22, RNA in situ) PMID:14681479
- Notch1 (notch 1): (TS22, immunohistochemistry) PMID:17685488; (TS22, immunohistochemistry) PMID:9315665; 3 more
- Pdlim1 (PDZ and LIM domain 1 (elfin)): (TS23, RNA in situ) PMID:21267068
- Zfp7: (TS23, RNA in situ) PMID:21267068
- Krt10: (TS23, RNA in situ) PMID:21267068
- Btf3l4: (TS22, RNA in situ) PMID:14681479
- Nf2: (TS22, RNA in situ) PMID:14681479
- Pgls: (TS23, RNA in situ) PMID:21267068; (TS22, RNA in situ) PMID:14681479
- Acad9: (TS22, RNA in situ) PMID:14681479
- Gusb: (TS22, RNA in situ) PMID:14681479
- Mthfsl: (TS23, RNA in situ) PMID:21267068; (TS22, RNA in situ) PMID:14681479
- Gtf2h5: (TS23, RNA in situ) PMID:21267068
- Iah1: (TS23, RNA in situ) PMID:21267068
- Hmga1b: (TS23, RNA in situ) PMID:21267068
- Nop2: (TS23, RNA in situ) PMID:21267068
- Cryaa: (TS22, RNA in situ) PMID:12466854
- Pls1: (TS23, RNA in situ) PMID:21267068
- Il2rb: (TS22, RT-PCR) PMID:9344502; (TS22, RT-PCR) PMID:1649220; 4 more
- Get3: (TS23, RNA in situ) PMID:21267068
- Mtap: (TS22, RNA in situ) PMID:14681479
- Sox7: (TS23, RNA in situ) PMID:20932939
- Cyp26b1 (cytochrome P450, family 26, subfamily b, polypeptide 1): (TS22, RNA in situ) PMID:11744378; (TS22, RNA in situ) PMID:14681479
- Bub1 (BUB1, mitotic checkpoint serine/threonine kinase): (TS22, RNA in situ) PMID:14681479; (TS23, RNA in situ) PMID:21267068
- Ets1: (TS22, RNA in situ) PMID:14681479; (TS22, northern) PMID:7689222; 2 more
- Hs6st1: (TS22, RNA in situ) PMID:14681479; (TS23, RNA in situ) PMID:21267068
- Mmgt1: (TS23, RNA in situ) PMID:21267068
- Pip4k2a: (TS22, RNA in situ) PMID:14681479; (TS23, RNA in situ) PMID:21267068
- Ncf1: (TS22, RNA in situ) PMID:14681479
- Acot4 (acyl-CoA thioesterase 4): (TS22, RNA in situ) PMID:14681479
- Mir291a: (TS23, RNA in situ) PMID:21267068
- Emcn: (TS21, immunohistochemistry) PMID:36136514
- Srpk1: (TS22, RNA in situ) PMID:14681479
- Aspa: (TS22, RNA in situ) PMID:14681479
- Lrp6: (TS23, RNA in situ) PMID:21267068; (TS22, RNA in situ) PMID:14681479
- Pold3: (TS22, RNA in situ) PMID:14681479
- Txnrd1: (TS22, RNA in situ) PMID:14681479; (TS23, RNA in situ) PMID:21267068
- Arg1: (TS21, RNA in situ) PMID:12049781; (TS23, RNA in situ) PMID:12049781
- Gins1: (TS22, RNA in situ) PMID:14681479
- Atp5me: (TS22, RNA in situ) PMID:14681479; (TS23, RNA in situ) PMID:21267068
- Ifi205: (TS23, RNA in situ) PMID:21267068; (TS22, RNA in situ) PMID:14681479
- Basp1: (TS23, immunohistochemistry) PMID:14701728
- Sfn: (TS22, RNA in situ) PMID:14681479
- Ascc1: (TS23, RNA in situ) PMID:21267068
- Ivns1abp: (TS23, RNA in situ) PMID:21267068
- Asf1b: (TS23, RNA in situ) PMID:21267068
- Ptch2: (TS23, RNA in situ) PMID:10981962
- Btk: (TS23, RNA in situ) PMID:21267068
- Tomm34: (TS23, RNA in situ) PMID:21267068
- Fasn: (TS22, RNA in situ) PMID:14681479; (TS23, RNA in situ) PMID:21267068
- Abcc1: (TS22, RNA in situ) PMID:14681479
- Nudt2: (TS22, RNA in situ) PMID:14681479
- Taco1: (TS23, RNA in situ) PMID:21267068
- Mylip: (TS22, RNA in situ) PMID:14681479
- Epha3: (TS22, RNA in situ) PMID:14681479; (TS23, RNA in situ) PMID:21267068
- Pknox1: (TS22, RNA in situ) PMID:12466854
- Ikzf2: (TS21, RNA in situ) PMID:9560339
- Vrk1: (TS22, RT-PCR) PMID:12782311; (TS23, RT-PCR) PMID:12782311
- Bpifa1: (TS22, RNA in situ) PMID:10224143; (TS23, RT-PCR) PMID:11396972
- Chkb: (TS22, RNA in situ) PMID:14681479
- Meis2 (Meis homeobox 2): (TS23, RNA in situ) PMID:20932939; (TS22, RNA in situ) PMID:14681479
- Ppp2r1b: (TS23, RNA in situ) PMID:21267068
- Sptlc3: (TS22, RNA in situ) PMID:14681479; (TS23, RNA in situ) PMID:21267068
- Ndufa12 (NADH:ubiquinone oxidoreductase subunit A12): (TS22, RNA in situ) PMID:14681479
- Hhip: (TS22, RT-PCR) PMID:10981962
- Ip6k1: (TS22, RNA in situ) PMID:14681479
- Nr3c1: (TS23, RNA in situ) PMID:20932939
- Gfra1: (TS23, RT-PCR) PMID:12884298
- Adgrd1: (TS23, RNA in situ) PMID:21267068
- Ptpn18: (TS21, northern) PMID:8875997; (TS23, RNA in situ) PMID:8977243
- Dgcr8: (TS22, RNA in situ) PMID:12705904
- S100a4 (S100 calcium binding protein A4): (TS21, RNA in situ) PMID:7615639; (TS23, RNA in situ) PMID:21267068
- Klrb1c: (TS23, RNA in situ) PMID:21267068
- Tomm70a: (TS22, RNA in situ) PMID:14681479
- Gstp1: (TS22, RNA in situ) PMID:14681479
- Vdac2: (TS22, RNA in situ) PMID:14681479
- Bach1: (TS22, RNA in situ) PMID:14681479
- Aff4: (TS22, RNA in situ) PMID:14681479
- Il7r: (TS23, RNA in situ) PMID:21267068
- Bcl7a: (TS23, RNA in situ) PMID:21267068
- Gstm4: (TS22, RNA in situ) PMID:14681479
- Psap: (TS22, RNA in situ) PMID:14681479
- Gli2: (TS23, RNA in situ) PMID:10981962; (TS22, RT-PCR) PMID:10981962
- Sik1: (TS23, RNA in situ) PMID:21267068; (TS22, RNA in situ) PMID:14681479
- Casp6: (TS23, RNA in situ) PMID:21267068
- Snrpa1: (TS23, RNA in situ) PMID:21267068
- Mageh1: (TS22, RNA in situ) PMID:14681479
- Pnn: (TS23, immunohistochemistry) PMID:16427813
- Shmt1: (TS23, RNA in situ) PMID:21267068
- Prxl2b: (TS23, RNA in situ) PMID:21267068
- Lgals9: (TS23, RNA in situ) PMID:21267068; (TS21, RNA in situ) PMID:9153289
- Nedd9 (neural precursor cell expressed, developmentally down-regulated gene 9): (TS23, RNA in situ) PMID:21267068
- Paxbp1: (TS22, RNA in situ) PMID:12466854; (TS22, RNA in situ) PMID:14681479
- Plxna4: (TS20, RNA in situ) PMID:18489001
- Trp53inp1: (TS22, RNA in situ) PMID:14681479
- Nme7: (TS22, RNA in situ) PMID:14681479
- Limd2 (LIM domain containing 2): (TS23, RNA in situ) PMID:21267068
- Snw1: (TS22, RNA in situ) PMID:14681479; (TS23, RNA in situ) PMID:21267068
- Rnf8 (ring finger protein 8): (TS23, RNA in situ) PMID:21267068
- Plk1: (TS22, RNA in situ) PMID:14681479
- Iqgap2: (TS23, RNA in situ) PMID:21267068
- Dlx3: (TS22, RNA in situ) PMID:14681479
- Pde4b: (TS22, RNA in situ) PMID:14681479
- Mela (melanoma antigen): (TS23, RNA in situ) PMID:21267068
- Uqcr11: (TS22, RNA in situ) PMID:14681479
- Lipg: (TS23, RNA in situ) PMID:21267068; (TS22, RNA in situ) PMID:14681479
- Tcf25: (TS23, RNA in situ) PMID:21267068
- Pcx: (TS22, RNA in situ) PMID:14681479; (TS23, RNA in situ) PMID:21267068
- Hmga2: (TS22, RNA in situ) PMID:9824208; (TS20, RNA in situ) PMID:9824208; 1 more
- Pds5a: (TS23, RNA in situ) PMID:21267068; (TS22, RNA in situ) PMID:14681479
- Gapvd1: (TS23, RNA in situ) PMID:21267068
- Bmal1: (TS23, RNA in situ) PMID:21267068
- Tmem254: (TS23, RNA in situ) PMID:21267068
- Pmel: (TS22, RNA in situ) PMID:14681479
- Prep: (TS23, RNA in situ) PMID:21267068
- Cpt2: (TS22, RNA in situ) PMID:14681479
- Rgcc: (TS23, RNA in situ) PMID:21267068
- Ca12: (TS22, RNA in situ) PMID:14681479
- Hsd3b8: (TS22, RNA in situ) PMID:14681479
- Plcd3: (TS22, RNA in situ) PMID:14681479
- Plxna1: (TS20, RNA in situ) PMID:18489001
- Cox4i1: (TS22, RNA in situ) PMID:14681479
- Bex3: (TS21, RNA in situ) PMID:33100228
- Rcl1: (TS23, RNA in situ) PMID:21267068
- Rab5if: (TS23, RNA in situ) PMID:21267068
- Acot7: (TS23, RNA in situ) PMID:21267068; (TS22, RNA in situ) PMID:14681479
- Glb1: (TS22, RNA in situ) PMID:14681479
- Dnajc6: (TS23, RNA in situ) PMID:21267068
- Hpgds (hematopoietic prostaglandin D synthase): (TS22, RNA in situ) PMID:14681479
- 2900026A02Rik: (TS23, RNA in situ) PMID:21267068
- Kctd1: (TS23, RNA in situ) PMID:21267068
- Clca3b: (TS23, RNA in situ) PMID:21267068
- Foxi1: (TS22, RNA in situ) PMID:14681479
- C1qbp (complement component 1, q subcomponent binding protein): (TS23, RNA in situ) PMID:21267068
- Rela: (TS22, northern) PMID:10077625
- Hpn (hepsin): (TS23, RNA in situ) PMID:21267068
- Acadvl (acyl-Coenzyme A dehydrogenase, very long chain): (TS22, RNA in situ) PMID:14681479
- Fgf10: (TS22, RNA in situ) PMID:14681479
- B3gnt2: (TS21, RNA in situ) PMID:15728829
- Kdm5b: (TS22, RNA in situ) PMID:14516692
- Evi2a: (TS23, RNA in situ) PMID:21267068
- Dapp1 (dual adaptor for phosphotyrosine and 3-phosphoinositides 1): (TS23, RNA in situ) PMID:21267068
- Polr2i: (TS22, RNA in situ) PMID:14681479
- Stmn3: (TS22, RNA in situ) PMID:14681479
- Ces1d (carboxylesterase 1D): (TS23, RNA in situ) PMID:21267068
- Fgf1 (fibroblast growth factor 1): (TS23, RNA in situ) PMID:15080504; (TS22, RNA in situ) PMID:14681479
- Clp1: (TS23, RNA in situ) PMID:21267068
- Ube4b: (TS22, RNA in situ) PMID:14681479
- Zfp503: (TS22, RNA in situ) PMID:14681479
- Cerk: (TS22, RNA in situ) PMID:14681479
- Calm1: (TS22, RNA in situ) PMID:14681479
- Bdp1: (TS22, RNA in situ) PMID:14681479
- Serpinb1b: (TS23, RNA in situ) PMID:21267068
- Ccl17: (TS21, RT-PCR) PMID:19923453; (TS23, RT-PCR) PMID:19923453
- Gch1 (GTP cyclohydrolase 1): (TS22, RNA in situ) PMID:14681479
- Arpc5l: (TS23, RNA in situ) PMID:21267068
- Brwd1: (TS22, RNA in situ) PMID:12466854; (TS22, RNA in situ) PMID:14681479
- Tbata: (TS23, immunohistochemistry) PMID:19918778; (TS20, immunohistochemistry) PMID:19918778; 2 more
- Aco2: (TS22, RNA in situ) PMID:14681479
- Ndufs4 (NADH:ubiquinone oxidoreductase core subunit S4): (TS22, RNA in situ) PMID:14681479
- Pithd1: (TS23, RNA in situ) PMID:21267068
- Serpina3k (serine (or cysteine) peptidase inhibitor, clade A, member 3K): (TS23, RNA in situ) PMID:21267068
- Hsd3b4: (TS22, RNA in situ) PMID:14681479
- Smarca5: (TS22, RNA in situ) PMID:14681479
- E2f3: (TS22, RNA in situ) PMID:14681479
- Smc1a: (TS22, RNA in situ) PMID:14681479
- Lyar: (TS23, RNA in situ) PMID:21267068; (TS21, RNA in situ) PMID:8491376
- Cdkn1a: (TS22, RNA in situ) PMID:14681479
- Ndufb3: (TS22, RNA in situ) PMID:14681479
- Trim29: (TS23, RNA in situ) PMID:21267068
- Dbt: (TS22, RNA in situ) PMID:14681479
- Fzd2: (TS23, RNA in situ) PMID:21267068; (TS22, RNA in situ) PMID:14681479; 1 more
- Prkd2: (TS22, RNA in situ) PMID:16377259
- Plac8: (TS23, RNA in situ) PMID:21267068
- Sema3f: (TS22, RNA in situ) PMID:18489001; (TS21, RNA in situ) PMID:18489001; 1 more
- Aff3: (TS22, RNA in situ) PMID:14681479
- Minpp1: (TS22, RNA in situ) PMID:14681479
- Slc39a10 (solute carrier family 39 (zinc transporter), member 10): (TS23, RNA in situ) PMID:21267068
- Twsg1: (TS23, RT-PCR) PMID:12421925
- En1: (TS23, RNA in situ) PMID:21267068; (TS22, RNA in situ) PMID:14681479
- Gatd3a: (TS23, RNA in situ) PMID:21267068
- Slc29a1: (TS23, RNA in situ) PMID:21267068
- Kcnj15: (TS20, RNA in situ) PMID:10906485; (TS23, RNA in situ) PMID:21267068; 3 more
- Hmgb2 (high mobility group box 2): (TS23, RNA in situ) PMID:20932939; (TS23, RNA in situ) PMID:21267068
- Bora: (TS23, RNA in situ) PMID:21267068
- Sh3bgr: (TS22, RNA in situ) PMID:14681479
- Birc5: (TS22, RNA in situ) PMID:14681479; (TS23, RNA in situ) PMID:9990045
- Kcnab2: (TS23, RNA in situ) PMID:21267068
- Etv5: (TS21, RNA in situ) PMID:9285689; (TS23, RNA in situ) PMID:9285689; 1 more
- Krt8: (TS23, immunohistochemistry) PMID:19918778; (TS23, immunohistochemistry) PMID:19050235; 5 more
- Atf6b (activating transcription factor 6 beta): (TS23, RNA in situ) PMID:21267068; (TS22, RNA in situ) PMID:14681479
- Cbfb: (TS22, RNA in situ) PMID:14681479
- Xlr4c: (TS23, RNA in situ) PMID:21267068
- Aire: (TS21, RT-PCR) PMID:19923453; (TS21, RT-PCR) PMID:17599412; 5 more
- Srm: (TS22, RNA in situ) PMID:14681479
- Tonsl: (TS23, RNA in situ) PMID:21267068
- Pcbp3 (poly(rC) binding protein 3): (TS22, RNA in situ) PMID:14681479
- Sh2d4b: (TS23, RNA in situ) PMID:21267068
- Bmpr2: (TS23, RT-PCR) PMID:12421925
- Dhx9: (TS23, RNA in situ) PMID:21267068
- Got1: (TS22, RNA in situ) PMID:14681479; (TS23, RNA in situ) PMID:21267068
- Zfp516: (TS22, RNA in situ) PMID:14681479
- Fzd6: (TS23, RNA in situ) PMID:21267068; (TS22, RNA in situ) PMID:14681479
- Idnk: (TS23, RNA in situ) PMID:21267068
- Nrip1: (TS23, RNA in situ) PMID:21267068; (TS22, RNA in situ) PMID:14681479
- Nsf: (TS22, RNA in situ) PMID:14681479
- Il9: (TS23, RT-PCR) PMID:9619371
- Trgv4: (TS22, RNA in situ) PMID:11932925
- Sprr2a3 (small proline-rich protein 2A3): (TS23, RNA in situ) PMID:21267068
- Frmd4a: (TS23, RNA in situ) PMID:21267068
- Rhov: (TS23, RNA in situ) PMID:21267068
- Sned1 (sushi, nidogen and EGF-like domains 1): (TS23, RNA in situ) PMID:21267068
- Slc22a3: (TS23, RNA in situ) PMID:21267068
- Abca7 (ATP-binding cassette, sub-family A member 7): (TS22, RNA in situ) PMID:14681479
- Klhl14: (TS23, RNA in situ) PMID:21267068
- Tle5: (TS22, RNA in situ) PMID:14681479; (TS23, RNA in situ) PMID:21267068
- Prim2: (TS22, RNA in situ) PMID:14681479; (TS23, RNA in situ) PMID:21267068
- Taf1d: (TS22, RNA in situ) PMID:14681479
- Vasn: (TS22, knock-in reporter) PMID:22426063
- Cmas: (TS22, RNA in situ) PMID:14681479
- Pcmtd1 (protein-L-isoaspartate (D-aspartate) O-methyltransferase domain containing 1): (TS23, RNA in situ) PMID:21267068
- Hmbs: (TS22, RNA in situ) PMID:14681479
- Slc16a7: (TS22, RNA in situ) PMID:14681479
- Slc45a3 (solute carrier family 45, member 3): (TS22, RNA in situ) PMID:14681479; (TS23, RNA in situ) PMID:21267068
- Chrna7 (cholinergic receptor, nicotinic, alpha polypeptide 7): (TS23, RT-PCR) PMID:12225896; (TS21, RT-PCR) PMID:12225896; 2 more
- Trpm2: (TS22, RNA in situ) PMID:14681479; (TS22, RNA in situ) PMID:12466854
- Cldn4: (TS23, immunohistochemistry) PMID:18195351; (TS20, immunohistochemistry) PMID:18195351
- Pip5k1a: (TS22, RNA in situ) PMID:14681479
- Socs4: (TS23, RNA in situ) PMID:21267068
- H2-Ab1: (TS23, RNA in situ) PMID:21267068
- Yars2: (TS22, RNA in situ) PMID:14681479
- Ngfr: (TS22, RNA in situ) PMID:14681479
- Pdgfra: (TS22, RNA in situ) PMID:14681479; (TS20, immunohistochemistry) PMID:9199674; 1 more
- Aldoa: (TS22, RNA in situ) PMID:14681479
- Hip1r: (TS23, RNA in situ) PMID:21267068
- Gmfg: (TS23, RNA in situ) PMID:21267068
- Ret: (TS23, RT-PCR) PMID:12884298
- Dctd: (TS22, RNA in situ) PMID:14681479; (TS23, RNA in situ) PMID:21267068
- Rcc2: (TS23, RNA in situ) PMID:21267068
- Psat1 (phosphoserine aminotransferase 1): (TS22, RNA in situ) PMID:14681479; (TS23, RNA in situ) PMID:21267068
- Nt5dc2: (TS23, RNA in situ) PMID:21267068
- Gcat: (TS22, RNA in situ) PMID:14681479; (TS23, RNA in situ) PMID:21267068
- Nrp1: (TS21, RNA in situ) PMID:18489001; (TS22, RNA in situ) PMID:18489001
- Ifi202b: (TS23, RNA in situ) PMID:21267068
- Xpo1: (TS22, RNA in situ) PMID:14681479
- mt-Atp6: (TS22, RNA in situ) PMID:14681479
- Ifitm3: (TS23, RNA in situ) PMID:21267068
- Cox5a: (TS22, RNA in situ) PMID:14681479
- Prkag2: (TS22, RNA in situ) PMID:14681479
- Smpd4: (TS22, RNA in situ) PMID:14681479
- Znhit3: (TS23, RNA in situ) PMID:21267068
- Srebf1: (TS22, RNA in situ) PMID:14681479; (TS23, RNA in situ) PMID:21267068
- Abl1: (TS22, RNA in situ) PMID:14681479
- Tex2 (testis expressed gene 2): (TS23, RNA in situ) PMID:21267068
- Eprs1 (glutamyl-prolyl-tRNA synthetase 1): (TS22, RNA in situ) PMID:14681479
- Timm8b: (TS23, RNA in situ) PMID:21267068
- Smarcd2: (TS23, RNA in situ) PMID:21267068
- Ankrd6: (TS23, RNA in situ) PMID:12203740; (TS23, RNA in situ) PMID:21267068
- Cct8 (chaperonin containing TCP1 subunit 8): (TS22, RNA in situ) PMID:12466854
- Cep68 (centrosomal protein 68): (TS23, RNA in situ) PMID:21267068
- Pklr: (TS22, RNA in situ) PMID:14681479
- Gadd45g: (TS22, RNA in situ) PMID:14681479
- Casr: (TS21, RNA in situ) PMID:16167084
- Pitx2: (TS23, RNA in situ) PMID:20932939
- Arg2: (TS22, RNA in situ) PMID:14681479
- Cad: (TS22, RNA in situ) PMID:14681479
- Rxra: (TS23, RNA in situ) PMID:20932939
- Gas6: (TS23, RNA in situ) PMID:21267068
- Bex2: (TS21, RNA in situ) PMID:33100228
- Gsn: (TS22, RNA in situ) PMID:14681479
- Stat1: (TS23, RNA in situ) PMID:21267068; (TS23, RNA in situ) PMID:20932939
- Ugdh: (TS22, RNA in situ) PMID:14681479
- Epha2: (TS22, immunohistochemistry) PMID:8183555
- Ndufa1: (TS22, RNA in situ) PMID:14681479
- Atp6v1g1 (ATPase, H+ transporting, lysosomal V1 subunit G1): (TS22, RNA in situ) PMID:14681479; (TS23, RNA in situ) PMID:21267068
- Adam8 (a disintegrin and metallopeptidase domain 8): (TS22, RNA in situ) PMID:15580619
- Dtx2: (TS23, RNA in situ) PMID:21267068
- Cd47: (TS23, RNA in situ) PMID:25288019; (TS23, RNA in situ) PMID:21267068
- Prim1 (DNA primase, p49 subunit): (TS22, RNA in situ) PMID:14681479
- Echs1: (TS22, RNA in situ) PMID:14681479; (TS23, RNA in situ) PMID:21267068
- Cbx1: (TS23, RNA in situ) PMID:21267068; (TS22, RNA in situ) PMID:14681479
- Plcb3: (TS22, RNA in situ) PMID:14681479
- Cr1l: (TS23, RNA in situ) PMID:21267068
- Sox6: (TS23, RNA in situ) PMID:20932939
- Rpp14: (TS22, RNA in situ) PMID:14681479
- Spata13: (TS22, RNA in situ) PMID:12799088
- Farsb: (TS23, RNA in situ) PMID:21267068; (TS22, RNA in situ) PMID:14681479
- Gstm7: (TS23, RNA in situ) PMID:21267068; (TS22, RNA in situ) PMID:14681479
- Pofut2 (protein O-fucosyltransferase 2): (TS22, RNA in situ) PMID:12466854
- Sprr2a1: (TS23, RNA in situ) PMID:21267068
- Sprr2a2: (TS23, RNA in situ) PMID:21267068
- Ripor1: (TS23, RNA in situ) PMID:21267068
- Dnajc13: (TS23, RNA in situ) PMID:21267068
- F8a (factor 8-associated gene A): (TS23, RNA in situ) PMID:21267068
- Grhl2: (TS22, RNA in situ) PMID:14681479; (TS23, RNA in situ) PMID:21267068
- Sox10: (TS23, RNA in situ) PMID:20932939
- Pde7a: (TS22, RNA in situ) PMID:14681479
- Ces1e: (TS22, RNA in situ) PMID:14681479
- Zfp932: (TS22, RNA in situ) PMID:21177534
- Clptm1: (TS22, immunohistochemistry) PMID:7547685
- Ywhag: (TS22, RNA in situ) PMID:14681479
- E2f4: (TS23, RNA in situ) PMID:9376316; (TS23, RNA in situ) PMID:21267068; 1 more
- Fundc1: (TS23, RNA in situ) PMID:21267068
- Dis3: (TS23, RNA in situ) PMID:21267068
- Chd2: (TS22, RNA in situ) PMID:30277262; (TS22, RNA in situ) PMID:14681479
- Pbx2: (TS23, RNA in situ) PMID:20932939
- Fibcd1: (TS23, RNA in situ) PMID:21267068
- Myh9 (myosin, heavy polypeptide 9, non-muscle): (TS23, RNA in situ) PMID:21267068
- Slc46a2: (TS22, northern) PMID:10706709; (TS23, RNA in situ) PMID:21267068; 2 more
- Gclc (glutamate-cysteine ligase, catalytic subunit): (TS22, RNA in situ) PMID:14681479; (TS22, RNA in situ) PMID:11933164; 1 more
- Ifitm2: (TS23, RNA in situ) PMID:21267068
- Elk1: (TS23, RNA in situ) PMID:20932939
- Prmt2: (TS22, RNA in situ) PMID:14681479
- Rgs5: (TS23, RNA in situ) PMID:21267068
- Tgfbr2 (transforming growth factor, beta receptor II): (TS23, RNA in situ) PMID:8541216
- Gpx1: (TS22, RNA in situ) PMID:15789223; (TS22, RNA in situ) PMID:14681479; 1 more
- Sox9: (TS22, RNA in situ) PMID:14681479; (TS23, RNA in situ) PMID:20932939
- Zscan12: (TS23, RNA in situ) PMID:21267068
- Alox12e (arachidonate lipoxygenase, epidermal): (TS23, RNA in situ) PMID:21267068; (TS22, RNA in situ) PMID:14681479
- Hadha: (TS22, RNA in situ) PMID:14681479
- Man1a2: (TS22, RNA in situ) PMID:14681479
- Atrx: (TS22, RNA in situ) PMID:14681479
- Mesd: (TS23, RNA in situ) PMID:21267068
- Cacna1h: (TS23, RNA in situ) PMID:12060068
- Ptpn22: (TS23, RNA in situ) PMID:21267068
- Pkm: (TS22, RNA in situ) PMID:14681479
- Nutf2 (nuclear transport factor 2): (TS23, RNA in situ) PMID:21267068

Identifier: EMAPA:17523
Parent terms: is a foregut gland primordium; part of hemolymphoid system
